Dpaap
Caenorhabditis elegans, WormBase anatomy annotations

Embryonic cell of pedigree Dpaap.

Identifier: WBbt:0006634
Parent terms: is a body wall muscle cell from D lineage; is a embryonic cell; is a DLR muscle

Genes expressed here (4):
- hlh-1 (Myoblast determination protein 1 homolog): WBPaper00002044
- fkh-2 (Forkhead box protein fkh-2): WBPaper00004461
- pha-1 (F-box domain-containing protein;FTH domain-containing protein): WBPaper00002047
- pes-1 (Forkhead box protein pes-1): WBPaper00001926
